Organism: Homo sapiens
Source: Orphanet rare diseases and associated genes

Associated genes (3):
- SCN8A (sodium voltage-gated channel alpha subunit 8): disease-causing germline mutation(s), PMID:29726066
- TBC1D24 (TBC1 domain family member 24): disease-causing germline mutation(s) (loss of function), PMID:20727515
- CPLX1 (complexin 1): disease-causing germline mutation(s), PMID:28422131

Disease: Myoclonic epilepsy of infancy
A rare infantile epilepsy syndrome characterized by an infantile-onset of sudden, frequent and generalized myoclonic seizures that occur in neurologically and developmentally normal patients, and later resolve during childhood with a generally favorable outcome.
Identifier: ORPHA:86909
Parent terms: is a Neonatal/infantile-onset epilepsy syndrome
